Organism: Homo sapiens
Source: DSigDB
Evidence: PubChem bioassay activity

Targets (7):
- AR (androgen receptor): Potency 21.8724 uM; Potency 54.4827 uM; AR Potency (uM) 57.711 uM
- CYP19A1 (cytochrome P450 family 19 subfamily A member 1): Potency 30.6379 uM
- ESR1 (estrogen receptor 1): Ratio Potency (uM) 16.7198 uM; Potency 24.5412 uM; ER Potency (uM) 66.0073 uM; Potency 68.5896 uM
- NFE2L2 (NFE2 like bZIP transcription factor 2): Ratio Potency (uM) 10.8707 uM; Potency 37.578 uM
- NR1I2 (nuclear receptor subfamily 1 group I member 2): Potency 25.1189 uM
- NR3C1 (nuclear receptor subfamily 3 group C member 1): Potency 24.5412 uM
- PPARG (peroxisome proliferator activated receptor gamma): Potency 4.8966 uM

Compound: Tetrachlorvinphos
